Organism: Drosophila melanogaster
Source: FlyBase phenotype annotations (phenotypic class, or the anatomical structure affected)

Genes whose perturbation gives this phenotype (1):
- Nrg (Neuroglian): Nrg<l10> (larval stage, heat sensitive) PMID:9058324

Phenotype: abdominal 3 lateral campaniform sensillum lc1
Any abdominal lateral campaniform sensillum lc1 (FBbt:00002855) that is part of some abdominal segment 3 (FBbt:00000024).
Identifier: FBbt:00002858
Synonyms: abdominal 3 lateral sensillum campaniformium lc1
Parent terms: is a abdominal lateral campaniform sensillum lc1; part of larval abdominal segment 3
